# STK25 human kinase ARCHS4 coexpression

Organism: Homo sapiens
Source: Enrichr library ARCHS4 Kinases Coexp
Set type: genes whose expression correlates most with the named gene across public RNA-seq samples
Resource: http://amp.pharm.mssm.edu/archs4

Genes (299):
ABCF3, ABL1, ACADVL, ACAP3, ACO2, ACTA1, ACTN2, ACTN3, ADSS1, AKT1, AKT1S1, ALDH4A1, AMPD1, ANAPC2, ANKRD23, ANKRD52, APEH, APOBEC2, ARFGAP1, ARHGDIA, ART1, ASB10, ASB2, ATN1, ATP13A2,
ATP2A1, ATP2A2, ATXN7L3, AXIN1, B4GALT2, BAG6, BCAR1, BIN1, BOP1, BSG, BTBD2, C10orf71, CACNA1S, CACNB1, CACNG1, CAND2, CAPN3, CARM1, CASQ1, CAV3, CCAR2, CDC37, CDC42BPB, CDK16, CENPB,
CIC, CKM, CKMT2, CLUH, COQ8A, CORO6, COX6A2, COX7A1, CPSF1, CPTP, CTB-50L17.10, CTDNEP1, CYC1, DAB2IP, DAPK3, DCHS1, DCTN1, DHRS7C, DLST, DMPK, DNAAF5, DNASE1L1, DUS1L, DUSP13B, DUSP29,
E2F1, EEF1A2, EEF2, ENO3, ERF, ESRRA, FASTK, FBP2, FBXL19, FHL1, FHL3, FHOD1, FITM1, FKBP10, FLII, FLNC, FXYD1, FYCO1, GAMT, GCN1, GGT7, GNB2, GPC1, GPT2, GTF3C1,
GTF3C5, GTPBP6, GYS1, HDLBP, HJV, HSF1, HSPB6, ILF3, INPPL1, INTS1, JPH2, KCNJ12, KDM5C, KHSRP, KIF17, KIF1C, KLC2, KLHDC3, KLHL38, LBX1, LDB3, LLGL1, LMNB2, LRP3, LRRC14B,
LRRC20, LZTS2, MACROD1, MAP2K2, MAP4, MAP7D1, MAPK12, MAST2, MAZ, MB, MBD3, MCM5, MFN2, MGAT4B, MINK1, MOGS, MTA1, MXD4, MYADML2, MYBBP1A, MYBPC1, MYBPC2, MYF6, MYH2, MYL2,
MYLK2, MYO18A, MYOT, MYOZ1, NACC1, NCOR2, NDST1, NELFB, NEURL4, NFE2L1, NOMO1, NOP9, NT5C1A, NUCB1, OBSCN, OBSL1, OGDH, PACS2, PACSIN3, PDLIM3, PDLIM7, PEBP4, PERM1, PES1, PFKL,
PGAM2, PGM1, PIP5K1C, PKN1, PLCG1, PLEKHM2, PLPP7, PLXNA1, POLRMT, PPDPFL, PPP1R3C, PPP6R2, PRKACA, PRKAG3, PRMT1, PROB1, PRRC2A, PSMD3, PTBP1, PTGES2, PTOV1, PTP4A3, PTPA, PYGM, RAB11FIP3,
RABL6, RAD23A, RANGAP1, RCC1L, REPIN1, RFNG, RHOT2, RNF123, RNF40, RP11-958N24.1, RPL3L, RTN2, RUSC2, RUSF1, RYR1, S100A1, SBF1, SCAF1, SCAP, SCN4A, SCRIB, SCYL1, SDF4, SEMA6C, SENP3,
SGCA, SH3GLB2, SHISA4, SIN3B, SLC2A4RG, SLC4A2, SLN, SMCO1, SMG5, SMPD4, SMTN, SMTNL1, SMTNL2, SMYD1, SNRNP70, SNTA1, SPEG, SREBF2, SRL, STAC3, STK11, STRN4, STUB1, SYMPK, SYNPO,
SYPL2, TAOK2, TBC1D9B, TCAP, TCEA3, TEAD4, TELO2, TLE5, TMEM250, TMEM259, TMEM38A, TMEM52, TMEM94, TMOD4, TNNC1, TNNC2, TNNI2, TNNT1, TNNT3, TNS2, TPM2, TRAF7, TRDN, TRIM28, TRIM54,
TRIP10, TSPAN17, U2AF2, UBA1, UBE2M, UCP3, UPF1, UQCRC1, USP19, USP5, VARS1, VGLL2, VPS26B, WDR6, WIZ, YBX3, YKT6, ZC3H7B, ZDHHC8, ZNF358, ZNF512B, ZNF598, ZNF768, ZNF865
